# THAP11 (THAP domain containing 11)

Organism: Homo sapiens
Source: ChEA3, GTEx co-expression library
Content: the 300 genes whose expression follows the factor's most closely across GTEx samples

Co-expressed genes (300):
LSM10, ZNF865, MAF1, TIMM29, PDCL3, FAM89B, TMEM11, PRCC, ZNF174, USP39, SRRD, RAF1, VPS72, DNAJB6, CTDNEP1, PSMB6, PTCD1, TMEM186, ASB2, BRF2, CHCHD4, MRPL9, ZNF784, UBL4A, RAD23A,
KBTBD4, MUL1, TMEM203, BORCS6, ZNF777, TRIM52-AS1, BOLA1, LENG1, KPNA4, TYW2, SMIM26, EHBP1L1, C6orf47, TADA2B, UBE2G1, HIF1AN, LRRC47, KEAP1, MIF4GD, ALKBH1, UBOX5, GPATCH3, GYG1, PANK4, SVIL,
PSMD7, RPUSD2, KLHL21, MRPL58, POPDC1, SGCA, FYCO1, SNX15, ABRAXAS2, GPKOW, ZNF71, SYNC, HCCS, TIGD5, SNRNP35, NR1H2, MAP3K20, ADSL, TIMM17B, RP9, BECN1, UTP11, ZMAT5, FHL3, TSR3,
ASB8, CCDC127, PCBP1, NUBP1, CHMP6, EMC6, EPM2A, CDC26, ZBTB45, RPP25L, PDLIM3, MRPS18A, THAP1, THAP4, PLEKHF1, HIGD2A, MOB2, TMLHE, TWF2, ZNF703, FASTKD5, MTLN, MTFMT, MRPL10, ZNF407,
CHMP7, SLC2A4, ZNF408, NKIRAS2, KPNA1, ZSCAN21, RNF123, NHEJ1, MMADHC, ZNF747, TIMM44, NEXN, PROB1, MEMO1, PRKRA, PLCD4, PTGES3L, ENDOG, POLR3GL, RPUSD4, SCNM1, TIMM22, INTS12, MRPL11, C22orf39,
POPDC1-AS1, CHRAC1, FLII, FEM1A, RPTOR, SNAPIN, ZNF106, TOB1-AS1, ZNF511, SH3BGR, POLR2J, CHCHD3, CLIP1, CAB39, ASB12, MRM3, LYSET, ZNF526, CLPP, ENO3, GMPR, INTS15, FAM185A, POP7, USP38,
DNASE1L1, ZC3H10, PSMC1, UBAC1, KANSL2, TOX4, CBLL1, JPH2, HSPB8, MAFA, NSMCE2, WDCP, UBL7, GNPAT, EEPD1, KCNA7, PRKAG1, UQCC3, RPP14, DDX28, NME6, MRPS17, E2F6, PYGM, POPDC3,
ZNF768, LBX1, RAMAC, SLC25A26, AVEN, INTS5, KCMF1, CKM, ZNF79, GTPBP8, THAP3, TAF12-DT, MACROD1, AIMP2, MRPS24, ADCY9, RGS9BP, EPS15L1, RPF1, JSRP1, PDCD2L, NCBP2AS2, ZNG1B, TACC2, TBCC,
DDX19A, MALSU1, MAP2K7, CTCF, FARS2, ZNF592, KPNA3, APBA3, RPAP3, DDX59, PARG, LYSMD1, NSUN5, RAPSN, MEF2D, PLAA, CAV3, STUB1, DUSP13B, HEXIM2, UBE2D1, UFD1, USF3, ADRM1, MITF,
TAF3, DCAF6, C19orf47, TRDN, RWDD2B, ZSWIM1, DPP9, ILRUN, DMAC2, ZNF524, MRPS18C, PREP, LSM1, AGL, PDAP1, NMNAT1, MED11, ARAF, RAB1B, PRKCQ, AKT1S1, MAZ, PHTF2, RPP21, KAT14,
CAND2, TUBA4A, ALPK3, MYOZ1, CDYL, CFL2, RPAP1, MED20, ZNF48, TRIM54, HOXC10, OSBPL11, RPL3L, PGM1, EIF3K, UQCC4, RAB12, TMOD4, SGF29, EIF1AD, TFIP11, CYB5R1, TMEM38A, OBSCN, DNTTIP1,
UBXN2A, ZC3HC1, DUSP3, NOP9, AMOTL1, UBIAD1, SLC7A6OS, SIRT4, ALKBH3, RASA4B, CYREN, MBNL1-AS1, SYPL2, COX10, KIAA2013, CACNG6, ASB16, TRIM72, BCL7B, STAC3, CNBP, PACSIN3, NAA10, ANO5, ANKRD27
